leukotriene D4 metabolic process
Homo sapiens, Harmonizome dataset GO Biological Process Annotations 2025

Link: http://amigo.geneontology.org/amigo/term/GO:1901748
Set type: biological process
Association: gene-biological process associations from curated gene annotations
Measurement: association by literature curation

Genes (10):
DPEP1, DPEP2, GGT1, GGT5, GGT6, GGT7, GGTA1, GGTLC1, GGTLC2, GGTLC3
